Organism: Homo sapiens
Source: Enrichr library Rummagene signatures
Set type: gene sets mined from supplementary tables of open-access papers
Resource: https://rummagene.com/

Labelled down (130):
ARHGDIB, FGF6, KRTAP1-5, SPRR2B, EMP3, TSSK3, FCMR, LHX5, ACADSB, SELENOM, CCDC78, SLC22A10, SLC34A3, CHAD, NCKIPSD, SFTPA2, FCRL5, CUX1, H3C15, ATP13A3, SFTPA1, H3C13, RASA1, PTCH2, NDRG4,
SLC22A9, WFDC2, CD7, SMG6, SLC22A25, HLA-DRB4, SEMA7A, LRG1, CLIC3, GUCA2B, KRTAP1-4, FMN1, MMP25, LYPD4, HLA-DQA1, L3MBTL1, SH3RF3, KRTAP1-1, SUCO, H1-3, LMX1A, TUBAL3, IFT20, HCRTR1, KLF7,
SPRR2D, GMFG, POU2F2, HLA-DRB5, H3C2, VHL, ARSG, SHPK, HLA-DRB1, CD79B, NKX3-2, BBS9, HBB, PECR, CYP2D6, EHBP1, MYCLP1, H3C14, TTYH1, SPRR2E, FNTA, SLCO4C1, MPP3, TMPRSS6, CTSW,
LHX1, CRIP1, GID4, MYCL, MITF, FCRL3, HBD, AADACL2, RNF122, ELN, PLCG2, HS3ST3A1, LMX1B, UBA1, MAP3K7CL, BCL2L11, SPRR2G, SPRR2A, DNAJB8, CCL5, SYT16, PPP1CB, PTPRK, EIF4E, NKG7,
PTGER3, BMP7, PTPRCAP, HLA-DQA2, LTB, RUNX3, CCDC13, ICAM5, AKNA, KRTAP19-3, KLHL40, GPLD1, HCLS1, CYP2D7, FOS, CHST1, SPRR2F, HLA-DRB3, NHERF1, CEP112, SLC22A2, RBBP9, DAB2IP, KCNK4, PCDH18,
KRTAP1-3, CMTM1, EML2, HACE1, LSP1

Set: PMC5360034-12943 2017 619 MOESM4 ESM.xls-down-GENE NAME
Study: PMC5360034
